# regulation of complement activation

Organism: Rattus norvegicus
Source: Gene Ontology annotations
Aspect: biological process
Evidence codes: IDA direct assay; IEA electronic annotation; ISO sequence orthology; ISS sequence or structural similarity; NAS non-traceable author statement

Any process that modulates the frequency, rate or extent of complement activation.

Genes annotated directly (8):
- C1qbp (complement C1q binding protein): involved in, ISS; IEA; ISO
- C3 (complement C3): involved in, ISO
- Cd55 (CD55 molecule (Cromer blood group)): acts upstream of or within, ISO | involved in, IEA
- Cd59b (CD59b molecule): acts upstream of or within, ISO | involved in, NAS PMID:7528012
- Cd5l (Cd5 molecule-like): acts upstream of or within, ISO
- Cfh (complement factor H): acts upstream of or within, ISO | involved in, IDA PMID:12374811; IEA
- Cr1l (complement C3b/C4b receptor 1 like): acts upstream of or within, ISO
- Susd4 (sushi domain containing 4): involved in, IEA; ISO

Shown not to apply (1):
- Phb2 (prohibitin 2): involved in, ISO

Further genes annotated to more specific terms (21):
A2m, C4bpa, C4bpb, C6, Cd46, Cd46l1, Cfhr1, Cfi, Cfp, Clu, Cr2, Il1b, LOC134480016, Masp1, Mbl2, Phb1, Rup2l2, Serping1, Trem2, Vsig4, Zp3r

Identifier: GO:0030449
Synonyms: regulation of complement cascade
Parent terms: is a regulation of immune effector process; is a regulation of humoral immune response
Regulates: regulates complement activation
Child terms with annotated genes: regulation of complement activation, lectin pathway (2); regulation of activation of membrane attack complex (6); regulation of complement activation, classical pathway (10); regulation of complement activation, alternative pathway (7); negative regulation of complement activation (17); positive regulation of complement activation (8)
